microRNA set: KBTBD7
Species: Homo sapiens
Database: miEAA, NPInter mature

microRNAs (1):
hsa-miR-877-3p
